Relations of Homo sapiens SNX33 in MSigDB transcription factor motif sets, through Pathway Commons

SNX33 has its expression controlled by SREBF1.